# CTD-2292P10.4

Organism: Homo sapiens
Source: miEAA, NPInter mature

microRNAs (3):
hsa-miR-151a-3p, hsa-miR-423-5p, hsa-miR-494-3p
